Organism: Bos taurus
Source: Gene Ontology annotations
Aspect: biological process
Evidence codes: IEA electronic annotation; ISS sequence or structural similarity

Genes annotated directly (1):
- ZFP36 (ZFP36 ring finger protein): involved in, IEA; ISS

Genes annotated directly: involved in, IEA (7):
ABCA12, ERBIN, KRT36, KRT84, OVOL2, ROCK2, WDR62

Further genes annotated to more specific terms (21):
- A0AAA9TQE8
- ALOX15B (arachidonate 15-lipoxygenase type B)
- COPS3 (COP9 signalosome subunit 3)
- CYP27B1 (cytochrome P450 family 27 subfamily B member 1)
- DSG1 (desmoglein 1)
- DSP (desmoplakin)
- ETV4 (ETS variant transcription factor 4)
- EXTL3 (exostosin like glycosyltransferase 3)
- FOXC1 (forkhead box C1)
- KRT14 (keratin 14)
- MACROH2A1 (macroH2A.1 histone)
- MED1 (mediator complex subunit 1)
- NCOA3 (nuclear receptor coactivator 3)
- NME2 (NME/NM23 nucleoside diphosphate kinase 2)
- PKP1 (plakophilin 1)
- PRKCH (protein kinase C eta)
- SFN (stratifin)
- SHOC2 (SHOC2 leucine rich repeat scaffold protein)
- SRSF6 (serine and arginine rich splicing factor 6)
- TRIM16 (tripartite motif containing 16)
- ZBED2 (zinc finger BED-type containing 2)

GO term: regulation of keratinocyte differentiation
Any process that modulates the frequency, rate or extent of keratinocyte differentiation.
Identifier: GO:0045616
Parent terms: is a regulation of epidermal cell differentiation
Regulates: regulates keratinocyte differentiation
Child terms with annotated genes: negative regulation of keratinocyte differentiation (3); positive regulation of keratinocyte differentiation (18)
